Organism: Mus musculus
Source: TFLink, small- and large-scale evidence

Targets (914):
Pcf11, Zfp114, Zfand2a, Dad1, Fam114a1, Lmntd1, Serpinb6a, Mdh1, Traf4, G430095P16Rik, Pappa2, Dmap1, Pole2, Pcnp, Akap8l, Myo3b, Fem1b, Mindy1, Gm21719, Ppp2r5b, Rps27a, Dusp1, Usp30, Slc15a2, Vapb,
Mia2, Med27, Mterf4, Coq8b, Vmn1r25, Traf3ip2, Setdb2, Bmf, Cops6, Atp7b, Rpl5, Gm5475, Mbd4, Sgo1, Nubpl, Serf1, Sema3a, Yipf3, Gdf9, Bnc2, Rnf214, Nt5dc3, Phip, Mical1, Chml,
Sgcb, Agfg1, Tsen34, Cyp2j13, Polr2a, Arhgap18, Snx15, Slc39a10, Reg3g, Cyb561d1, Smim13, Ptprd, Osbp, Zeb2, Reps1, Txndc15, Ripor1, Hbp1, Sil1, Frzb, Gm20695, Cipc, Cep41, Ap4e1, Hps1,
Esf1, Gm27029, Serbp1, Spty2d1, Zng1, Dnah17, Mrpl12, Gins1, Cfap61, Cd63, Smarcal1, Muc4, Zfp385b, Farp2, Efr3a, Ptges, Pafah2, Zfp871, Spata1, Rtkn, Pet117, Incenp, Sh3bp4, Inpp5a, Ndufv3,
Pidd1, Prss58, Ccdc15, Tpi1, Ppp1r13l, Kif1b, Sprr2d, Top3a, Zzef1, Bahcc1, Cdc42se1, Snrpc, Zfp672, Hnrnpl, Pdss2, Appbp2, Aff1, Sgk1, Sys1, Pstk, Chchd7, Smim29, Bsdc1, Ier2, Ppp1r9a,
St3gal4, Per3, Rplp0, Radil, Mrfap1, Ptbp1, Gemin7, Cops4, Ncapg, Elob, Surf2, Fut8, Ndufc1, Surf1, Pomgnt1, Lix1l, Glce, Elovl5, Rras, 4930442H23Rik, Zfp524, Ccdc30, Srebf2, Hira, Rab40c,
Plec, Txndc11, Il1rl1, Ormdl3, St3gal5, Pax3, Grn, Atp6v1g2, Cenpo, Tbce, Pex6, Stxbp5, Mfn1, Uxs1, Mme, Srsf11, Prkra, Htra2, Wbp1l, Ndufs2, Aamdc, Pik3r3, Nfkbil1, Sertad2, Hmces,
Pcnx3, Ubap2l, Wasf1, Rbfox2, Acyp1, Lrrc51, Parg, Zfyve19, Tsn, Mbd6, Eif2a, Zfp1008, Csnk1g2, Map3k5, Snrnp70, Capn10, H2az1, Frat2, Or1j21, Mt-Cyb, Prr11, Rnh1, Hmgb1, Polr1c, Zfp867,
Casd1, Commd1, Gramd1a, 5730596B20Rik, Kank3, Ppp1r35, Erlec1, Phf14, Sult2b1, Rnf13, Mfsd12, Cnga1, Marchf6, Pgd, Poldip3, Krtcap2, Rsf1, Ccdc97, Spred3, Ttc39a, Slc1a1, Atp6ap1, Rfc3, Tap2, Lman2,
Mettl21a, Sgk3, Mllt10, Alad, Rfx7, Fryl, Arhgef26, Narf, Foxj3, Ilf2, Smurf1, Or2k2, Gdap2, Larp6, Kat14, Slc25a12, Lig1, Rpl23, Ccdc40, Cul4b, Rundc1, Khsrp, Ccdc163, Mtor, Sptlc2,
Cdk19, Mettl5, Ankrd54, Sdk1, Nmd3, Sft2d1, Kcnab1, Nmt2, Lrrn3, Zfp157, Gak, Pik3r6, Oxct1, Abcf2, Cspp1, Maml1, Gga1, Rnf43, Fyn, Sfr1, Dennd1b, Vmp1, Tmem259, Mib1, Exoc4,
Ip6k1, Ric8a, Chek2, Uqcrh, Arhgef2, Tti2, Tut4, Exo5, Rmnd5a, Tmem198b, Sec14l1, Ltbp1, Pop1, Ubn2, Eif4a1, Rpl4, Sbds, Golim4, Desi2, Or13p8, Pkn2, Wdr4, Rnf111, Tmcc3, Or52r1,
Tsga10, Fkbp3, Stradb, Ttbk2, Foxred2, Stub1, Dcaf13, Samd15, Srsf1, Senp2, Dcakd, Tnc, Nol8, Gpn1, Vps54, Gamt, Ift52, Mtmr6, 1700069L16Rik, Tada2a, Rcc1, Ntaq1, Zfp790, Or2j3, Rdh5,
Clca3a2, Fam174a, Rxfp3, Cops3, Xylt2, Cdc123, Cmtr2, Cenpp, Maf1, Ggct, Smurf2, Rccd1, Hook2, Nlrp9b, Prmt7, Creb5, Ccdc17, Trappc13, Ogg1, Rnf115, Oit3, Nub1, Rab21, Kxd1, Slc7a6os,
Calcr, Slc52a2, Wapl, Olfml3, Egr2, Rbm39, Ghitm, Cpa3, Lpp, Gm10778, Rad54l, Tusc3, Tnfrsf1a, Rarg, Rtn4, Mtbp, Sgta, Heatr5a, Ppa1, Camk2d, Mcc, Hnrnpd, Kcnrg, Nfe2l1, Clp1,
Snrnp40, Raet1e, Gne, Terf2ip, Golga7, Cr1l, Dusp6, Commd1b, Tdpoz2, Slmap, Psmd11, Atp6v0d1, Ppp1r12b, Elf2, Kdm4b, Parp11, Galnt13, Senp8, Kdm4a, Gm20458, Lmna, Kctd19, Leprot, Pcmtd2, Tmem129,
St6galnac3, Mettl8, Spcs3, Grip1, Tor3a, Lgalslb, Zfp760, Yipf4, Kdm1a, Phtf1, Trip12, Rps6kb2, Creb3l2, Igf2bp2, Banp, Plekhg1, Mier1, Or2aj6, Actr3b, Agpat3, Zfp462, Slc25a35, Pot1a, Ccp110, Actr6,
Hmbox1, Dgcr8, Ift74, Vmn2r2, Amy1, Pet100, Aldh1l2, Clk1, Ifi27, Zfp260, Mmachc, Cnot3, Fbxl15, Irf3, Gpr155, Celf2, Eif4e, Prkg2, Tasp1, Bcl2l12, Gls, Cfap45, Lrrc72, Inpp5k, Igkc,
Glcci1, Znfx1, Adh4, Fnip2, Dtd1, Ppp6c, Inpp4b, Apobec1, Gli1, Nlk, Syde2, Flot1, B3gnt9, Mtnd2, Tigd3, Cage1, Fbxl20, Bacc1, Wsb2, Rps9, Mga, Slc35b1, Chia1, Wdr73, Afdn,
Plag1, Ncln, Krt13, Rpl21, Ifi35, Cfap54, Abcc10, Tsg101, Ubb, Pcyt1a, Clasp1, 2310022A10Rik, Ric8b, Shc1, Pakap, Cavin1, Vkorc1l1, 2010315B03Rik, Cdr2l, Kyat3, Zbtb7a, Map3k3, Spdye4b, Klri1, Slx4,
Nudt13, Zup1, Ube2k, Rhoh, Mzt2, Gm11077, Elmod2, Ttc19, H3c2, Uspl1, Psmd14, N4bp2, Rab3ip, Hpcal1, Gcc2, Cops5, Usp2, Mrps16, Eif2b2, Elk1, Zfp948, Map3k11, Elp6, Kiaa0100, Smcr8,
Pex12, Abcf1, Ankrd44, Gjb4, Bcs1l, Or52p1, Orm1, Cyp11a1, Glrx, Tsc2, Os9, Ciz1, Ddx59, Ugt2b34, Rnf5, Runx2, Ikbkb, Cab39l, Atf4, Rragc, Plekhb2, Tmem123, Hspb8, Ampd1, Nagk,
Crlf3, Tns3, Or4c119, Plpp3, Zbtb8os, Arl2, Ccnl1, Farsa, Cnot6l, Zfp740, Sp1, Akr1c6, Synpo, Zscan2, Dhrs9, Zfp398, Sppl2a, Gatad2a, Fh1, Hnrnpdl, Ptges3l, Larp7-ps, Zwilch, Dhx16, Pcmtd1,
Tyw1, Gm10643, C1qtnf7, Tef, Muc1, Mrps28, Optn, Nop14, Gm26965, Mnd1, Cox18, Fscn3, Zfp865, Dlgap1, 4930583I09Rik, Exoc5, Vgll4, Or10j5, Sumf1, Ap4m1, Zfp560, Armc8, Fkbp15, Or5an11, Mpv17,
Zfp28, Arhgef4, Atp5pf, Timm22, Rida, Tbpl1, Slc1a7, Fam170a, Naa15, Cic, Ska2, Or2n1e, Dcaf17, Cdan1, Lipt1, Tmem218, Arl2bp, Golga3, Znhit3, Plod1, Zfp128, Pced1a, Nqo1, Tst, Zfp142,
Pias3, Mars1, Gpr85, Col6a1, Il4i1, Ppp1r9b, Fscn1, Ankrd46, Tmem11, Alg14, Tcf12, Dcp2, Sp2, Setd1a, Ppm1k, Mix23, Ak1, Rps25, Tacc3, Cysltr1, Or4c118, Swt1, Grk5, Galc, Tgfbrap1,
Snn, Ipo8, Tgfb3, Cep170, Abcb8, Zzz3, Sf1, Vps26c, Lsm8, Camkk1, Dact3, Akr1b1, Gosr2, Tmod1, Hook3, Zcchc17, Fndc11, Tet1, Mpst, Pax9, Krt80, Ap4s1, Tnfrsf12a, Eif2b5, Pick1,
Zfp788, Dnajc10, Cnppd1, Smim20, Wdr11, Mcrip2, Cnot8, Mical2, Dip2c, Sftpb, Ddx50, Kif20b, Dab2, Rabgap1, Rusc1, Tmem69, Nf2, Bet1l, Mboat7, Eci1, Ints4, Vcan, Rnf149, Gm42791, 6030469F06Rik,
Mdfic, Vim, Col3a1, Rbak, Dele1, Cdt1, Pdia4, Cmpk1, Tbc1d19, Abhd12, Tnk2, Prkrip1, Slc7a5, Pla2g15, Rab11a, Katnb1, Ddx47, Selenoi, Wdr3, Usp16, Msh3, Dok1, Ankrd1, Ndufb10, Alkbh3,
Hspa9, Zbtb20, Zfp87, Rsbn1, Ddb1, Eppin, Agpat1, Hint3, Cltc, Dynlt3, Tgif1, Hibadh, Uqcrc2, Ramacl, Nmt1, Manf, Hdgfl2, Ythdc1, Trim46, Asah1, Adamts6, Fbxo5, Rpl27, Vsig10, Kif2a,
Orai3, Lhfpl6, Pik3ca, Lrrc41, Snd1, Rab33b, Plaur, Igfbp6, Spag9, Arl14ep, Zcchc4, Abcc6, Golph3l, Hspbp1, Copz1, Cdca3, Tent5c, Rrm2b, Fancm, Parp3, Dcaf8, Slc39a14, Nat10, Crls1, Or5k8,
Hcar2, Mn1, Mpdu1, Nsd3, Retreg2, Tcf3, Tesk2, Mroh1, Cep78, Timm21, Rbbp4, Prdm4, Asxl2, Herpud1, Sfpq, Zc3h15, Zkscan5, Luc7l2, Loxl3, Gmeb2, Or10ag56, Haus2, Traf7, Cln3, Prelp,
Flrt1, Gpd2, Dcph1, Trim45, Zfp696, Zfhx4, Ruvbl1, Pi4k2a, Alg11, Ppfia3, Ipo13, Wdr62, Litaf, Lin28b, Gpbp1l1, Eif5a, Ddx39a, Rps21, Numb, Fyb1, Dazap1, Fyco1, Tapbpl, Acaa2, Trim37,
Gm49486, Ephb3, Rrp9, Me3, Nbea, Slc4a2, Hdhd3, Csn1s1, Eci2, Bnip2, Yap1, Mysm1, Trib1, Aup1, Dna2, Racgap1, Map3k4, Wiz, Ticam1, Serf2, Ahctf1, Lrrc57, Lck, Zfp719, Sema6d,
Ift122, Cped1, Polr3c, Mtln, Commd5, Xiap, Sharpin, Gstcd, Ttc9c, Rps3, Dcaf15, Phf23, Rpl28, Cdin1, Pdp2, Ca13, Tlcd2, Myo9b, Smyd2, Usp5, Fiz1, A730018C14Rik, Prrc2a, Slc1a4, Ldlrap1,
Kars1, H60b, Cyb5r3, Dhcr7, Mmaa, Ddx56, Maskbp3, Xab2, Zfp658, Frg2f1, Uqcrq, Ccdc186, Trmt11, Dnajb12, Abhd4, Ulbp1, Atxn7l1, Cfap97, Zfp229, Marf1, Slc25a44, Ugcg, S100a6, Plin2, Btf3l4,
Slc20a1, Haus8, Srp19, Hscb, Ankhd1, Fam32a, Angpt2, Mcm7, Ap2b1, Ascc3, Zfp639, Cirbp, Ddx39b, Psmb10

Transcription factor: Nkx3-2 (NK3 homeobox 2)
